Hypermobility of interphalangeal joints
Homo sapiens, Human Phenotype Ontology gene annotations

The ability of the interphalangeal joints to move beyond their normal range of motion.

Identifier: HP:0005620
Synonyms: Increased mobility of hinge joints
Parent terms: is a Small joint hypermobility
Child terms with annotated genes: Hypermobility of distal interphalangeal joints (3)

Genes with this phenotype in their diseases (4):
- COL3A1 (collagen type III alpha 1 chain): autosomal dominant Ehlers-Danlos syndrome, vascular type (OMIM:130050, 2/2)
- GON4L (gon-4 like): Li-Takada-Miyake syndrome (OMIM:621212, 1/1)
- PUF60 (poly(U) binding splicing factor 60): Intellectual disability-cardiac anomalies-short stature-joint laxity syndrome (ORPHA:508498, occasional)
- SP7 (Sp7 transcription factor): osteogenesis imperfecta type 12 (OMIM:613849, 1/1)

Further genes annotated to more specific terms (2):
- COL1A2 (collagen type I alpha 2 chain)
- ECEL1 (endothelin converting enzyme like 1)
